# spermatogenic failure 99

Organism: Rattus norvegicus
Source: Rat Genome Database disease ontology annotations
Evidence codes: ISO sequence orthology

A spermatogenic failure characterized by male infertility due to asthenoteratozoospermia with severely reduced sperm progressive motility, sperm with a thin midpiece, absence of the annulus, and disorganization of the mitochondrial sheath that has material basis in homozygous mutation in the SEPTIN4 gene (603696) on chromosome 17q22.

Genes annotated directly (1):
- Septin4 (septin 4): ISO from ClinVar; ISO from OMIM

Identifier: DOID:0070728
Synonyms: SPGF99
Parent terms: is a autosomal recessive disease; is a spermatogenic failure
